Organism: Candidozyma auris
Source: Gene Ontology annotations
Aspect: molecular function
Evidence codes: IEA electronic annotation

Genes annotated directly (1):
- CJI97_000995: enables, IEA

GO term: dihydrolipoyl dehydrogenase (NADH) activity
Catalysis of the reaction: N(6)-[(R)-dihydrolipoyl]-L-lysyl-[protein] + NAD+ = N(6)-[(R)-lipoyl]-L-lysyl-[protein] + NADH + H+.
Identifier: GO:0004148
Parent terms: is a oxidoreductase activity, acting on a sulfur group of donors, NAD(P) as acceptor
